Organism: Mus musculus
Source: Mouse Genome Informatics, Mammalian Phenotype annotations of single-gene genotypes

Genes whose perturbation gives this phenotype (5):
- Jph1 (junctophilin 1): Jph1<tm1Hta>/Jph1<tm1Hta> PMID:11535622
- Ank1 (ankyrin 1, erythroid): Ank1<tm1Vso>/Ank1<tm1Vso> PMID:25354526
- Ryr1 (ryanodine receptor 1, skeletal muscle): Ryr1<em1Zor>/Ryr1<em2Zor> PMID:31044239; Ryr1<em1Zor>/Ryr1<+> PMID:30689883
- Trdn (triadin): Trdn<tm1.1Cfp>/Trdn<tm1.1Cfp> PMID:17981799; Trdn<tm1.2Isma>/Trdn<tm1.2Isma> PMID:19843516
- Sypl2 (synaptophysin like 2): Sypl2<tm1Hta>/Sypl2<tm1Hta> PMID:10613905

Phenotype: abnormal skeletal muscle fiber triad morphology
any structural anomaly of the skeletal muscle fiber structure comprised of the transverse tubule and the two associated terminal cisternae; each fiber normally has thousands of triads
Identifier: MP:0009411
Parent terms: is a abnormal skeletal muscle fiber morphology
